Organism: Homo sapiens
Source: Harmonizome dataset GeneSigDB Published Gene Signatures
Set type: PubMedID
Association: gene-PubMedID associations by PubMedID of publication reporting gene signature
Measurement: association by data aggregation

Genes (104):
- ADCY8 (adenylate cyclase 8)
- AMMECR1 (AMMECR nuclear protein 1)
- AP1S2 (adaptor related protein complex 1 subunit sigma 2)
- ARG1 (arginase 1)
- ARL5A (ARF like GTPase 5A)
- ARRB1 (arrestin beta 1)
- B2M (beta-2-microglobulin)
- BHLHE22 (basic helix-loop-helix family member e22)
- BNC2 (basonuclin zinc finger protein 2)
- BRINP2 (BMP/retinoic acid inducible neural specific 2)
- CALB1 (calbindin 1)
- CDH6 (cadherin 6)
- CHCHD1 (coiled-coil-helix-coiled-coil-helix domain containing 1)
- CIDEA (cell death inducing DFFA like effector a)
- CITED1 (Cbp/p300 interacting transactivator with ED-rich tail 1)
- CMBL (carboxymethylenebutenolidase homolog)
- CTSE (cathepsin E)
- CXCL12 (C-X-C motif chemokine ligand 12)
- CXCL2 (C-X-C motif chemokine ligand 2)
- CYP7B1 (cytochrome P450 family 7 subfamily B member 1)
- DBN1 (drebrin 1)
- DCLK1 (doublecortin like kinase 1)
- DEPTOR (DEP domain containing MTOR interacting protein)
- DMD (dystrophin)
- DMPK (DM1 protein kinase)
- DOCK9 (dedicator of cytokinesis 9)
- DUSP1 (dual specificity phosphatase 1)
- DUSP26 (dual specificity phosphatase 26)
- EFNB2 (ephrin B2)
- ELAPOR1 (endosome-lysosome associated apoptosis and autophagy regulator 1)
- EZR (ezrin)
- FAM167A (family with sequence similarity 167 member A)
- FBXO32 (F-box protein 32)
- FKBP9 (FKBP prolyl isomerase 9)
- FLVCR1 (FLVCR choline and heme transporter 1)
- FMO1 (flavin containing dimethylaniline monoxygenase 1)
- FOXD1 (forkhead box D1)
- FRMD3 (FERM domain containing 3)
- FRMPD1 (FERM and PDZ domain containing 1)
- FRZB (frizzled related protein)
- GDPD2 (glycerophosphodiester phosphodiesterase domain containing 2)
- GPR155 (G protein-coupled receptor 155)
- GPR22 (G protein-coupled receptor 22)
- GULP1 (GULP PTB domain containing engulfment adaptor 1)
- H1-2 (H1.2 linker histone, cluster member)
- ID4 (inhibitor of DNA binding 4)
- IGF1 (insulin like growth factor 1)
- IGFBP5 (insulin like growth factor binding protein 5)
- INHBB (inhibin subunit beta B)
- KCNK1 (potassium two pore domain channel subfamily K member 1)
- KCNK2 (potassium two pore domain channel subfamily K member 2)
- KDR (kinase insert domain receptor)
- LAMB3 (laminin subunit beta 3)
- MAMDC2 (MAM domain containing 2)
- MAPKAPK5 (MAPK activated protein kinase 5)
- MT3 (metallothionein 3)
- MYBPC1 (myosin binding protein C1)
- NAP1L3 (nucleosome assembly protein 1 like 3)
- NAP1L5 (nucleosome assembly protein 1 like 5)
- NBR1 (NBR1 autophagy cargo receptor)
- NEFL (neurofilament light chain)
- NELL2 (neural EGFL like 2)
- NKX2-1 (NK2 homeobox 1)
- NPTXR (neuronal pentraxin receptor)
- NTRK3 (neurotrophic receptor tyrosine kinase 3)
- NUDT3 (nudix hydrolase 3)
- PACSIN1 (protein kinase C and casein kinase substrate in neurons 1)
- PAK5 (p21 (RAC1) activated kinase 5)
- PHACTR1 (phosphatase and actin regulator 1)
- PIANP (PILR alpha associated neural protein)
- PIK3CA (phosphatidylinositol-4,5-bisphosphate 3-kinase catalytic subunit alpha)
- PKDCC (protein kinase domain containing, cytoplasmic)
- PLIN2 (perilipin 2)
- PLPPR5 (phospholipid phosphatase related 5)
- POFUT4 (protein O-fucosyltransferase 4)
- PRMT8 (protein arginine methyltransferase 8)
- PROK2 (prokineticin 2)
- PTGS1 (prostaglandin-endoperoxide synthase 1)
- PTPRD (protein tyrosine phosphatase receptor type D)
- PTPRK (protein tyrosine phosphatase receptor type K)
- PURA (purine rich element binding protein A)
- PXYLP1 (2-phosphoxylose phosphatase 1)
- QKI (QKI, KH domain containing RNA binding)
- RALGPS2 (Ral GEF with PH domain and SH3 binding motif 2)
- RASD1 (ras related dexamethasone induced 1)
- RASL11B (RAS like family 11 member B)
- REST (RE1 silencing transcription factor)
- RHBDL2 (rhomboid like 2)
- RSPO2 (R-spondin 2)
- SCML2 (Scm polycomb group protein like 2)
- SEC24C (SEC24 homolog C, COPII component)
- SEMA6D (semaphorin 6D)
- SHISA2 (shisa family member 2)
- SIX2 (SIX homeobox 2)
- SLC14A1 (solute carrier family 14 member 1 (Kidd blood group))
- SLC1A2 (solute carrier family 1 member 2)
- SPARC (secreted protein acidic and cysteine rich)
- SUSD4 (sushi domain containing 4)
- SYTL4 (synaptotagmin like 4)
- TMEM14A (transmembrane protein 14A)
- TUBA4A (tubulin alpha 4a)
- VAT1 (vesicle amine transport 1)
- VGLL3 (vestigial like family member 3)
- ZSWIM8 (zinc finger SWIM-type containing 8)

Set: 20211691-TableS1
Study: PMID:20211691
Link: http://genesigdb.org/genesigdb/signaturedetail.jsp?signatureId=20211691-TableS1
